# mediator complex

Organism: Saccharomyces cerevisiae S288C
Source: Gene Ontology annotations
Aspect: cellular component
Evidence codes: IBA biological aspect of ancestor; IDA direct assay; IEA electronic annotation

A protein complex that interacts with the carboxy-terminal domain of the largest subunit of RNA polymerase II and plays an active role in transducing the signal from a transcription factor to the transcriptional machinery. The mediator complex is required for activation of transcription of most protein-coding genes, but can also act as a transcriptional corepressor. The Saccharomyces complex contains several identifiable subcomplexes: a head domain comprising Srb2, -4, and -5, Med6, -8, and -11, and Rox3 proteins; a middle domain comprising Med1, -4, and -7, Nut1 and -2, Cse2, Rgr1, Soh1, and Srb7 proteins; a tail consisting of Gal11p, Med2p, Pgd1p, and Sin4p; and a regulatory subcomplex comprising Ssn2, -3, and -8, and Srb8 proteins. Metazoan mediator complexes have similar modular structures and include homologs of yeast Srb and Med proteins.

Genes annotated directly (10):
- MED2 (Med2p): part of, IDA PMID:9891034
- NUT1 (Nut1p): part of, IDA PMID:19368889; IEA; IBA
- SIN4 (Sin4p): part of, IDA PMID:9891034; IEA; IBA
- SRB7 (Srb7p): part of, IDA PMID:9891034; IEA; IBA
- SRB8 (Srb8p): part of, IDA PMID:11383511; IDA PMID:12200444; IEA; IBA
- SSN2 (Ssn2p): part of, IDA PMID:11383511; IDA PMID:12200444; IDA PMID:15477388; IEA; 1 more
- SSN3 (cyclin-dependent serine/threonine protein kinase SSN3): part of, IDA PMID:11383511; IDA PMID:12200444; IBA
- SSN8 (cyclin-dependent protein serine/threonine kinase regulator SSN8): part of, IDA PMID:11383511; IDA PMID:12200444; IBA
- TAF14 (TATA-binding protein-associated factor TAF14): part of, IDA PMID:8187178
- VIR1 (Vir1p): part of, IBA

Genes annotated directly: part of, IEA; IBA (9):
MED11 SRB4 ROX3 MED8 SOH1 RGR1 SRB5 MED6 MED7

Genes annotated directly: part of, IEA (8):
- CSE2 (Cse2p)
- GAL11 (Gal11p)
- MED1 (Med1p)
- MED4 (Med4p)
- NUT2 (mediator complex subunit NUT2)
- PGD1 (Pgd1p)
- SRB2 (Srb2p)
- SRB6 (Srb6p)

Identifier: GO:0016592
Synonyms: L mediator complex; Srb-mediator complex
Parent terms: is a nuclear protein-containing complex
